Organism: Caenorhabditis elegans
Source: Gene Ontology annotations
Aspect: molecular function
Evidence codes: IEA electronic annotation

Genes annotated directly (1):
- slc-17.1 (Sialin): enables, IEA

GO term: D-glucuronate transmembrane transporter activity
Enables the transfer of D-glucuronate, the D-enantiomer of glucuronate, from one side of a membrane to the other.
Identifier: GO:0042880
Parent terms: is a glucuronate transmembrane transporter activity
